Iglon5
Mus musculus, miEAA, miRTarBase mature

microRNAs (16):
mmu-miR-1187 mmu-miR-1198-5p mmu-miR-297a-5p mmu-miR-297b-5p mmu-miR-297c-5p mmu-miR-377-3p mmu-miR-466a-5p mmu-miR-466d-5p mmu-miR-466e-5p mmu-miR-466i-5p mmu-miR-466k mmu-miR-466l-5p mmu-miR-466p-5p mmu-miR-511-3p mmu-miR-541-5p mmu-miR-7b-5p
